Organism: Drosophila melanogaster
Source: Alliance of Genome Resources disease annotations
Evidence codes: IEA electronic annotation

Associated genes (3):
- Tm2 (Tropomyosin 2): implicated via orthology, IEA based on TPM2 (Hsa)
- Tm1 (Tropomyosin 1): implicated via orthology, IEA based on TPM2 (Hsa)
- nAChRbeta1 (nicotinic Acetylcholine Receptor beta1): implicated via orthology, IEA based on CHRNG (Hsa)

Further genes annotated to more specific terms (1):
- Mhc (Myosin heavy chain)

Disease: contractures, pterygia, and spondylocarpotarsal fusion syndrome
A syndrome that is characterized by permanently bent fingers, short stature, rocker-bottom or club feet, joints that are bent in a fixed position, union or webbing of the skin between the fingers, and/or webbing of the neck, inside bend of the elbows, back of the knees and armpits.
Identifier: DOID:0080110
Synonyms: Contractures, Pterygia, and Spondylocarpotarsal Fusion Syndromes; Escobar syndrome; EVMPS; familial pterygium syndrome; multiple pterygium syndrome; multiple pterygium syndrome, Escobar type
Parent terms: is a dysostosis; is a syndrome; is a malignant hyperthermia; is a Skin Abnormalities; is a Contracture; is a Multiple Abnormalities
Child terms with annotated genes: contractures, pterygia, and spondylocarpotarsal fusion syndrome 1A (1); contractures, pterygia, and spondylocarpotarsal fusion syndrome 1B (1)
